# PMC2955136__F3

Organism: Homo sapiens
Source: Harmonizome dataset PFOCR Pathway Figure Associations 2023
Set type: pathway

Highly expressed proteins in MII oocytes (Pathway Figure Optical Character Recognition, )

Genes (10):
- RPA2 (replication protein A2)
- PHB1 (prohibitin 1)
- NONO (non-POU domain containing octamer binding)
- SAP30 (Sin3A associated protein 30)
- POLD2 (DNA polymerase delta 2, accessory subunit)
- RELA (RELA proto-oncogene, NF-kB subunit)
- MAG (myelin associated glycoprotein)
- CHD4 (chromodomain helicase DNA binding protein 4)
- MAX (MYC associated transcriptional regulator X)
- SATB1 (SATB homeobox 1)

Study: PMC2955136
Link: https://pfocr.wikipathways.org/figures/PMC2955136__F3.html
